Organism: Xenopus laevis
Source: Alliance of Genome Resources disease annotations
Evidence codes: IEA electronic annotation

Associated genes (2):
- dcn.L (decorin L homeolog): implicated via orthology, IEA based on DCN (Hsa)
- dcn.S (decorin S homeolog): implicated via orthology, IEA based on DCN (Hsa)

Disease: congenital stromal corneal dystrophy
A stromal dystrophy that is characterized by the presence of bilateral corneal opacities that can be seen at or shortly after birth.
Identifier: DOID:0060445
Synonyms: congenital hereditary stromal dystrophy; congenital hereditary stromal dystrophy of the cornea; congenital stromal dystrophy of the cornea; CSCD; DCN-RELATED CONDITION; decorin-associated congenital stromal corneal dystrophy
Parent terms: is a stromal dystrophy; is a physical disorder
